# A431

Organism: Homo sapiens
Source: Harmonizome dataset DepMap CRISPR Gene Dependency
Set type: cell line
Association: gene-cell line associations by sensitivity of cell line to gene knockdown
Measurement: relative cell proliferation

Genes (240):
TMEM245, USP49, PRPH2, PIGQ, SLC25A46, PEX39, FOXD2, ZRANB1, GPR20, FERMT1, TSPEAR, TTBK1, RNF126, ADAMTSL5, KLHL12, PIK3R2, EFNA1, ADGRF5, ZNF784, GRAMD4, SPR, PRR3, BCL2L2, DYNC1LI2, UBE2A,
ANGPTL4, GAB1, TTLL5, ZNF629, TMEM200B, ESPN, TXNDC9, RAPGEFL1, EEIG1, PTCRA, CEP57, EFNB1, TGFBR1, UPF3B, ERBB3, KPNA6, RAB35, SPINT2, CTRC, SLF1, TIFAB, DNAJC7, FAM234B, PPME1, CACUL1,
ZFAND2B, ZFP3, TNNI1, AAR2, SUCO, SLC22A12, DNAJB11, SNAI2, CLDN16, PLCB3, HES3, CCDC166, ITPKA, TP63, GALNS, CCDC69, PPARGC1A, BAG6, B3GAT3, MYO15A, TMEM161A, CDK5RAP2, ZNF778, CHAMP1, PEAK1,
FADS3, ASNS, CTBP2, PPIL6, SSR4, ATP6V0E1, MAPK8IP3, CD151, PRKCSH, CLPX, HDAC6, GRB7, EDF1, LIN37, PSENEN, BNC1, UGGT1, HAPLN3, KLK9, RASIP1, UBR2, KRTCAP2, CKAP2L, RER1, SLC10A7,
FRS3, HECTD1, DDX19A, SSR2, PTP4A2, ZW10, XCL1, CCDC51, UAP1, ALG8, MTMR4, NPHS1, SPATA12, ATP9B, TNFRSF8, VPS37D, ERBB2, LTB4R2, SPATC1L, CNNM1, DDO, C19orf25, CEMIP2, NARS2, CAB39,
IL17B, RFNG, TRPV2, PAN3, TP53TG5, JUNB, TMEM247, UGP2, RBM18, PDE12, DOLPP1, LGALS9C, FBXW9, PMM2, WBP4, FBXO46, WDR4, MKI67, GRK2, SPATS1, TRIM28, OR2T29, DNAJC19, SZT2, DPM1,
PIGV, EIF2AK4, KCNAB1, WBP1L, LRP3, SYNCRIP, MICALL2, SHISAL2A, REEP2, COL17A1, EGFR, CCDC144A, ELF5, GFY, ARHGEF35, DBNDD1, MEA1, SLC22A5, KRT27, EPC1, MTAP, TIMM8A, DYRK1A, LRRC32, RBM5,
TMEM209, PAN2, INS, ALG5, ZC3H10, KNDC1, EXTL3, DNAJB6, GSTO2, ZFX, DOLK, USP34, SERP1, GPS2, CEPT1, TRIM39, CMYA5, ZDHHC5, PFDN4, HJV, TBC1D15, UMODL1, TMEM165, IGLON5, DPH2,
GANAB, LRRC56, GIMAP1, POLG, CLPP, FAM241A, SLC35B2, FAHD2B, G3BP1, PTPRF, EXT2, SET, ARHGEF33, ATP6V0A1, SLC18A1, BOD1L1, ZNF576, DPH1, IFITM2, ELANE, EML3, FTCD, PCED1A, BIRC6, PRAMEF20,
COMT, CHRNA10, ZNF707, CALHM3, STARD7, PTPN7, COL1A1, COA6, MECOM, EXD2, CCDC88B, GRIN2C, TBL1XR1, SCUBE3, AMBRA1

Link: https://depmap.org/portal/cell_line/ACH-001328
